SPAG16
Homo sapiens, miEAA, NPInter mature

microRNAs (31):
hsa-miR-181b-5p, hsa-miR-616-3p, hsa-miR-554, hsa-miR-28-3p, hsa-miR-181d-5p, hsa-miR-130b-3p, hsa-miR-4328, hsa-miR-548c-3p, hsa-miR-3155a, hsa-miR-330-3p, hsa-miR-1253, hsa-miR-3148, hsa-miR-760, hsa-miR-181a-3p, hsa-miR-484, hsa-miR-30d-3p, hsa-miR-518c-3p, hsa-miR-549a-3p, hsa-miR-1305, hsa-miR-223-3p, hsa-miR-181c-3p, hsa-miR-607, hsa-miR-3074-3p, hsa-miR-30a-3p, hsa-miR-335-3p,
hsa-miR-373-3p, hsa-miR-326, hsa-miR-130a-3p, hsa-miR-30e-3p, hsa-miR-708-3p, hsa-miR-455-3p
